GOBP_CHEMOKINE_PRODUCTION
Homo sapiens, MSigDB 2026.2.Hs, GO biological process

chemokine production

Exact source: GO:0032602

Members (97):
TLR9, LGALS9, IL10, FFAR3, TLR4, TREM2, TLR3, APP, EIF2AK2, OAS3, ARG2, SNAI2, MAP2K5, MAVS, EGR1, TWIST1, AIF1, MEFV, TNFSF4, HMOX1, IL1B, TIRAP, TLR7, MIR140, IL33R,
MIR214, AIRE, TNF, MIF, IL17A, AZU1, C5, ELANE, F2RL1, SIRPA, TGFB1, ALOX15B, HMGB1, ADAM17, DEFB124, MIR34A, NR1H4, MIR106A, FFAR2, TICAM2, DHX35, SIGIRR, GSTP1, CHIA, POSTN,
FOXP1, ACKR1, IL18, CAMP, TLR2, MIR590, TSLP, CSF1R, DEFB131A, SELENOK, IL7, KLF4, MIR26B, ADCYAP1, IL17F, HAVCR2, TRPV4, IL33, CD74, DDX3X, APOD, IL6R, CARD9, CD24, CXCL8,
MIR766, IL4R, PYCARD, LILRB4, AGER, IL6, MRGPRX2, WNT5A, OAS1, MIR92A1, IL17RA, SOCS5, CLEC7A, MUL1, ADIPOQ, MIR17, MIR146A, IFNG, C1QTNF3, SYK, HIF1A, LPL
